Organism: Pseudomonas aeruginosa PAO1
Source: Gene Ontology annotations
Aspect: biological process
Evidence codes: IBA biological aspect of ancestor; IEA electronic annotation

Genes annotated directly (2):
- PA2164 (glycosyl hydrolase): involved in, IEA
- PA2162 (malto-oligosyltrehalose synthase): involved in, IBA

GO term: trehalose biosynthetic process
The chemical reactions and pathways resulting in the formation of trehalose, a disaccharide that consists of two molecules of glucose and is isomeric with sucrose.
Identifier: GO:0005992
Synonyms: mycose biosynthesis; mycose biosynthetic process; mykose biosynthesis; mykose biosynthetic process; trehalose anabolism; trehalose biosynthesis
Parent terms: is a trehalose metabolic process; is a disaccharide biosynthetic process
